Organism: Schizosaccharomyces pombe
Source: Gene Ontology annotations
Aspect: biological process
Evidence codes: IBA biological aspect of ancestor

Genes annotated directly (1):
- nce103 (carbonate dehydratase): involved in, IBA

GO term: cellular response to carbon dioxide
Any process that results in a change in state or activity of a cell (in terms of movement, secretion, enzyme production, gene expression, etc.) as a result of a carbon dioxide (CO2) stimulus.
Identifier: GO:0071244
Parent terms: is a response to carbon dioxide; is a cellular response to oxygen-containing compound
